DRGX (dorsal root ganglia homeobox)
Homo sapiens, ChEA3 tissue library, heart

Content: genes co-expressed with the factor in samples of this tissue

Co-expressed genes (300):
KRTAP20-2, IGKV2-23, LCN1P2, RP11-401F2.2, RP11-645C24.6, KRTAP4-9, TRIM64, CTC-512J14.1, RP11-216M21.8, GAGE2A, RP11-59K5.1, RP11-803B1.3, CDY3P, SOCS5P3, TSPY4, CTD-2033D24.2, CST9L, IGLJCOR18, CDCA4P2, RBMY2HP, YWHAEP4, AC017104.4, SNRPEP10, RP11-640I15.2, HSPE1P1,
CCNQP2, ABCD1P3, CKBP1, RP11-665E10.1, SNRPGP1, SLC25A51P2, RPSAP71, RPS15AP32, KRTAP4-1, KB-1042C11.1, ELOCP30, RP11-225B17.1, RP11-811O14.1, RP11-191A15.1, CTD-2347I17.1, CTD-2377D24.2, RP4-590F24.1, RP11-804M7.2, TRIM51CP, RP11-25C15.1, RP11-609L23.2, DLGAP5P1, GS1-541M1.2, LL22NC03-30E12.10, RP11-444C12.1,
AC004866.1, AC007274.5, SLC9B1P3, HMGB1P16, RP11-365O16.1, FAM90A23, RP11-158I3.1, OR11H13P, RP11-1081L13.3, BPIFB3, RP4-539M6.18, C7orf33, RP11-318G8.1, NIPA2P4, RP11-20D14.4, TRIM51G, OR7A1P, RP11-366L18.1, PRAMEF12, RP11-734C14.2, XXYAC-YM21GA2.1, AK6P2, NDUFA5P8, CTD-2311B13.10, TRIM51HP,
FAM8A3P, RP11-203F10.1, OSTCP2, OR4G1P, RP1-203C2.2, RBMY2XP, HMGN2P32, KRT84, PRAMEF18, RP11-217F16.1, IGHV3-36, GNAI2P2, RP11-104C4.2, RP11-2P2.1, HMGN1P26, SUMO2P12, RP11-196D18.2, RP11-474O21.2, RP11-513D4.1, CYCSP26, BOLA3P2, OR4K1, RP11-843B15.1, PRELID3BP10, AC012362.3,
NIFKP2, PPIAP24, RP11-232D9.1, AC092568.1, OR7E103P, RP11-760D2.4, ARSFP1, RP11-107C16.2, IGKV1OR2-6, FRG2JP, TRBV7-3, LELP1, RP11-345I18.6, OR1D4, IGKV1D-22, RP11-432M8.11, FAM231A, OR9L1P, TRAV36DV7, CTD-2089O24.2, H2AZP5, ENPP7P9, CTD-2309H9.4, RP11-501H19.2, OR10T1P,
OR5B19P, RP11-101P17.14, CLUHP8, FTLP18, KRTAP19-4, OR4C12, OR8I2, OR9M1P, RARRES2P7, RP1-101K10.4, RP11-23B5.2, RP11-497J7.1, RP11-651H2.1, RP11-767C6.1, RP11-822E23.5, RP11-960H2.1, RPS28P1, OR4A17P, RP11-605F14.2, SLC2AXP1, TSPY13P, RP11-432M8.3, RP11-287F9.1, RP11-759A9.2, OR7E25P,
RP11-651K21.1, LL22NC03-22A12.9, IRX1P1, KRTAP19-6, RNF6P1, HIGD1AP3, TRIM51DP, SNRPEP7, RP11-158O16.1, GRPEL2P2, RP11-345K9.3, CH507-236L23.4, RP11-294L11.1, STARP1, RP11-1094M14.1, RP11-343B22.2, CHCHD2P1, OR4K4P, AL022344.2, RP11-555K2.1, RP11-493L12.6, BSX, RPS4XP12, DSCR4, RP11-81H14.4,
IGHV7-34-1, CTD-2062O1.1, RP11-101E19.8, ATP5PBP2, FAF2P1, OR5D17P, GML, CRYGA, CEP57L1P1, RBMY1J, EEF1DP6, OR8G7P, LAMTOR3P1, AC079987.2, TBL1YP1, RPL31P13, OR4G2P, FAM47C, UBTFL1, RP11-164O23.5, RP4-604G5.3, AC005033.6, KRTAP27-1, PYY3, RP11-342M3.2,
AF238378.7, CUBNP1, RP11-363E6.1, RP11-640A1.4, RP11-651J20.1, MPTX1, CTD-2057J6.2, FAM166AP2, OR5AR1, OR5M10, RP11-467N20.11, TRAV8-7, MRPS16P2, RPS3AP1, HAUS1P2, OR5F1, RP11-591L14.1, AC114814.2, RP13-362E11.3, RP11-266I3.8, AC006328.1, AC012005.2, LCE2A, RP11-313I2.13, MBD3L3,
AC007560.1, OR4A9P, TRIM51FP, RP11-93K22.7, AC010153.3, CTC-457E21.4, DPPA5P2, IGLV3-7, LARP1BP2, LCE4A, OR4A16, PRYP4, RP11-401E14.3, RP11-669M2.2, RP11-707M1.9, MKNK2P1, RBMY1B, RP11-536C10.5, AC018717.2, BUD31P1, KRTAP23-1, RP11-690D19.1, OR10AH1P, RP11-345P4.11, RP11-382N13.6,
USP12PX, GM2AP1, COX6CP4, RP5-1033K19.2, RP11-379K17.2, KRTAP4-6, MTND6P7, RP11-179H18.8, KRTAP3-2, RP11-571E6.1, FXYD6P1, KRT17P3, PRAMEF8, LCE1D, PABPC1P5, LCE6A, GLUD1P4, RP11-696N14.3, IGHV1OR15-3, AKAP8P1, DNAJB3P, HMGN2P26, AC079395.1, MRPL50P1, DEFT1P2,
MRM3P2, RP11-708H21.1, AL591704.7, RP11-89C3.2, CLRN2, DUSP21, RP11-401G5.1, MYCLP1, RP11-670N15.2, AC012497.2, AC016908.1, ACE3P, AL591704.9, B3GNTL1P2, BOD1P2, BSNDP4, CA5AP1, CDY18P, COTL1P1, CTC-661I16.2, CTD-3051L14.13, ELL2P2, FAM90A8, HMGN2P22, IGLV3-24
